Organism: Arabidopsis thaliana
Source: Gene Ontology annotations
Aspect: molecular function
Evidence codes: EXP inferred from experiment; IEA electronic annotation; IMP mutant phenotype

Genes annotated directly (4):
- ASHH1 (SET domain group 26): enables, IEA
- ATX1: enables, EXP PMID:12699618; EXP PMID:17965588; IMP PMID:18375656; IMP PMID:18375658; 1 more
- SDG2 (SET domain protein 2): enables, EXP PMID:20937886; IEA
- SDG25 (SET domain protein 25): enables, IEA

GO term: histone H3K4 trimethyltransferase activity
Catalysis of the reaction: L-lysyl4-[histone H3] + 3 S-adenosyl-L-methionine = 2 H+ + N6,N6-trimethyl-L-lysyl4-[histone H3] + 3 S-adenosyl-L-homocysteine. This reaction is the successive addition of three methyl groups to the unmethylated lysine residue at position 4 of histone H3, producing histone H3K4me3.
Identifier: GO:0140999
Synonyms: histone H3K4 trimethylase activity; histone lysine N-trimethyltransferase activity (H3-K4 specific)
Parent terms: is a histone H3K4 methyltransferase activity
